GO term: response to lithium ion
Species: Macaca mulatta
Database: Gene Ontology annotations
Description: Any process that results in a change in state or activity of a cell or an organism (in terms of movement, secretion, enzyme production, gene expression, etc.) as a result of a lithium (Li+) ion stimulus.
Identifier: GO:0010226
Parent terms: is a response to metal ion
Child terms with annotated genes: cellular response to lithium ion (4)
Aspect: biological process
Evidence codes: IEA electronic annotation

Genes annotated directly (1):
- IMPA2 (inositol monophosphatase 2): involved in, IEA

Further genes annotated to more specific terms (4):
SLC13A2, CDH1, SLC13A5, ADCY7
